type II activin receptor binding
Bos taurus, Gene Ontology annotations

Binding to a type II activin receptor.

Identifier: GO:0070699
Parent terms: is a activin receptor binding
Aspect: molecular function
Evidence codes: IEA electronic annotation

Genes annotated directly (1):
- INHBA (inhibin subunit beta A): enables, IEA
